# BL4675 (DBF4)

Organism: Homo sapiens
Source: Harmonizome dataset NURSA Protein Complexes
Set type: protein complex
Association: protein-protein complex associations by identification of protein in complex recovered using IP-MS
Measurement: protein complex by immuno-precipitation followed by mass spectrometry

Genes (196):
RFC4, RPRD2, TUBA1C, FIP1L1, TRIM28, KIF2C, DLAT, UIMC1, SMARCC2, PGAM5, CCT4, IQGAP1, HK2, PAXIP1, DIDO1, RFC3, C4B, HNRNPA2B1, HSP90AA1, HDAC1, CNOT1, MATR3, CHD8, GAPDH, DDB1,
EEF1A1, FLACC1, RPLP2, PDCD10, RIF1, SIN3A, HSPA1L, ARHGAP17, RPS27A, RUVBL2, DDX17, SMARCA2, NFIC, SMARCE1, RPL13, TUBB2B, XRCC5, XPO1, SPACA7, NUMA1, MYL12B, HMBOX1, HSPA8, RAD50, DBF4,
DCD, HSPA1A, HSP90AB1, MKI67, RPA1, DDX5, PRKDC, NONO, ACTG1, RBM39, KIF23, RPS14, PRPF19, ITPKC, TFAP4, NUCLEOLIN, WRNIP1, SMARCC1, XRCC6, BABAM1, SMC4, ACTC1, LMNA, HLTF, TUBB2A,
ZC3H14, DDX39A, TUBB, RPA2, DNAH3, RACGAP1, PRKCD, MYO18A, TUBA4A, DSP, YWHAG, MYL9, RBBP4, DYNLL2, ACTL6A, FLNA, EP400, ACTG2, HSPA6, MAD1L1, TOX3, MTA2, EXOSC10, WDR19, PTBP1,
PBRM1, CDC7, TCOF1, RPL8, TUBA3E, TRMT112, MYH9, WDR5, OGT, U2AF1, EIF4G1, DDX46, NPM1, HNRNPK, HNRNPU, SHROOM3, TRIP13, KIFC1, EIF4A2, HNRNPM, HNRNPA1, USP25, B3GLCT, MYL6, BRCC3,
GTF2I, CBR1, PCBP1, POLDIP3, PRDX1, SFPQ, TARDBP, NOLC1, PPP6C, FAM171A2, ARHGEF2, HSPA5, NAT10, AHNAK, ACTB, HSPB1, HECTD3, MPP3, TUBA1B, CUX1, UBA52, RUVBL1, ELOB, RPS4X, GCN1,
ANKRD28, AKT1S1, AASDH, RPS3, TOP2B, HSPA2, MYL12A, RPL11, LYZ, PPIA, MTREX, PPP6R3, TUBB3, RPL7, MCM8, SYMPK, BTBD10, TUBB4B, RAB10, GTSE1, COPZ1, EPRS1, HSPA1B, RANBP2, ZBTB26,
SF3A1, RBBP5, TUBB6, PCBP2, KARS1, SMARCA4, PIKFYVE, HCFC1, CCAR2, ANKRD52, KCTD20, SNRNP200, TOP2A, SNRPD3, NDRG1, PARP1, R3HDM1, MYL3, RFC2, MSH2, EIF1AY
